# mmu-miR-30b-3p

Organism: Mus musculus
Source: DIANA-TarBase v9

Targets supported by HITS-CLIP (348):
Septin9, Arap1, Sash1, Galnt7, Txnl1, Zyx, Anpep, Stx12, Celf2, Dlgap4, Arl4c, Aebp2, Uri1, Cap1, Spp1, Rragc, Med13l, Macf1, Mbnl1, Dock8, Btrc, Otud5, Birc6, Abca1, Hcfc1,
Dock2, Rev1, Atp2b1, Pltp, Fam91a1, Bltp3b, Itfg1, Wnk1, Nr2c1, Rraga, Spag9, Commd1b, Slc6a6, Zfp292, Ctnna1, Hmga2, Tent2, Wdr43, Furin, Med23, Pld4, Alg9, Sh2b3, Flna, 2510039O18Rik,
Cux1, Elmo1, Ythdc1, Kmt2c, Hmgcr, Eif3b, Wasl, Rpa1, Fkbp1a, Hnrnpab, Ttyh3, Olfml3, Hyal1, Upf2, Asxl2, Slc7a8, Plekho2, Sipa1, Marcks, Fggy, Brd8, Med13, Grn, Lonrf1, Milr1,
Nup205, Pias2, C1galt1, Washc5, Txnrd1, Phactr4, Calr, Rock1, Lcor, Cyfip1, Atxn2l, Usp9x, Slc25a25, Ckap5, Tasor2, Zbtb20, Ankrd17, Supt16, Abi1, Zzz3, Etnk1, Rc3h2, Dennd6a, Tnrc18, Sp1,
Mgat5, Zfc3h1, Actb, Pmp22, Dnajb5, Synj1, Topbp1, Il6st, Lrp1, H2-T24, Ash1l, Cxcr4, Puf60, Pura, Itga5, Jarid2, Csde1, Huwe1, Ep300, Pa2g4, Sesn1, Zfp958, Ifngr2, Zfp518a, Atp9b,
Supt5, Zfp36l1, Fam234a, Plekhm3, Nars1, Fgd4, Pum2, Luc7l2, Dab2, Ccnt2, Clcn3, Smc4, Scaf11, Atp2a2, Fermt3, Mocos, Usp14, Lars2, Mtmr14, Ube4b, Nfkbia, Smarcc2, Cd47, Tnrc6a, Itsn1,
Fryl, Clic1, Nfx1, Ptch1, Numb, Pcca, Parp14, Ldlrad3, Dot1l, Phaf1, Usp48, Rbbp6, Med15, Skil, Stk4, Trp53inp2, Baz1a, Srm, Pogz, Mctp1, Dnmt3a, Usp33, Hspa4l, Sh3bp2, Elf4,
Top2b, Adap2, Arcn1, Cbl, Msi2, Snx8, Asph, Ankrd12, Erp29, Cstf2, Gtpbp2, Epc2, Ubr3, Man1a, Ltn1, Wdfy4, Pla2g4a, Itgb1, Myo1c, Rnf4, Adnp, Myadm, Pik3cg, B4galt6, Agfg1,
Cstf1, Qki, Nav1, Ylpm1, Rnft1, Eif4g3, Zswim8, Nav2, Nipbl, Cdsn, Timp2, Btf3, Tubb5, Phf20, Cacna1d, mt-Cytb, Mad2l1, Tnks2, Sptssa, Vps54, Nkap, Myh9, D17H6S53E, Epb41, Satb2,
Appbp2, Ccnt1, Zfp263, Mtss1, Man2b1, Cic, Zbtb41, Gnptab, Phf21a, Matr3, Ankrd50, Slc39a10, Qrich1, Tbc1d2, Cltc, Eif4g2, Itm2b, Ddx3x, B230219D22Rik, Ldlrap1, Tomm70a, Nrp2, Sgms1, Smg1, Specc1l,
Uhmk1, Herc2, Bach1, Mycbp2, Kdm5a, Map3k2, Ubr2, Ecd, Trp53inp1, Phip, Fkbp1b, Prkacb, Vti1a, Phtf2, Rundc1, Srprb, Slco4a1, Bltp1, Rbm27, G3bp2, Yy1, Msmo1, Itsn2, Taok1, Slc44a1,
Epb41l1, Baz1b, Rhob, Myo1f, Ell2, Srgap3, Cdk6, Niban1, Dis3l, Zzef1, Dock4, Tyrobp, Cttnbp2nl, Kpnb1, Gak, Atl2, Spop, Zbtb18, Bcl2l1, Lrrc8d, Gas2l3, Ireb2, Entpd5, Chd9, Eif4g1,
Appl2, Srbd1, Fnip1, Ppp6r1, Pbrm1, Mbtps2, Nucleolin, Cdk14, Phc3, Mmd, Twf1, Tpm4, Jag1, Kidins220, Srrm2, Lats1, Cnbp, Senp1, Smc3, Pak2, Scaf1, Pola1, Galnt2, Ctbp2, Spast,
Abce1, Ube2m, Cct5, Rhoq, Aff4, Tlr8, Cpeb2, Rnf213, Vps26a, Ubr5, Lpp, Ociad2, Ap2m1, Zbtb7b, Cntln, Fam168b, Glyr1, Ncstn, Vps13c, Ubtf, Smarcc1, Slc25a46, Dst
